Organism: Homo sapiens
Source: Harmonizome dataset MotifMap Predicted Transcription Factor Targets
Set type: transcription factor
Association: target gene-transcription factor associations predicted using known transcription factor binding site motifs
Measurement: association by computational motif search

Genes (8):
SMARCAD1, ZEB2, RBSG2, MITF, MIR1915, HTR3B, DISP3, COL1A2

Set: PMX2A
paired-like homeobox 2a. The protein encoded by this gene contains a paired-like homeodomain most similar to that of the Drosophila aristaless gene product. The encoded protein plays a central role in development of the autonomic nervous system. It regulates the expression of tyrosine hydroxylase and dopamine beta-hydroxylase, two catecholaminergic biosynthetic enzymes essential for the differentiation and maintenance of the noradrenergic neurotransmitter phenotype. The encoded protein has also been shown to regulate transcription of the alpha3 nicotinic acetylcholine receptor gene. Mutations in this gene have been associated with autosomal recessive congenital fibrosis of the extraocular muscles. [provided by RefSeq, Jul 2008] (NCBI Entrez Gene Database, 401)
